GO term: mitochondrial tRNA 5'-end processing
Species: Dictyostelium discoideum
Database: Gene Ontology annotations
Description: The process in which the 5' end of a pre-tRNA molecule is converted to that of a mature tRNA in the mitochondrion.
Identifier: GO:0097745
Parent terms: is a mitochondrial RNA 5'-end processing; is a mitochondrial tRNA processing; is a tRNA 5'-end processing
Aspect: biological process
Evidence codes: IBA biological aspect of ancestor; IDA direct assay

Genes annotated directly (3):
- DDB_G0288027 (hypothetical protein): involved in, IBA
- DDB_G0279743 (hypothetical protein): involved in, IDA PMID:21307182
- DDB_G0275625 (hypothetical protein): involved in, IDA PMID:21307182
